Organism: Homo sapiens
Source: Enrichr library Rare Diseases AutoRIF Gene Lists
Set type: genes associated with a disease
Resource: https://amp.pharm.mssm.edu/geneshot/

Genes (110):
ACE ADO AGA AHR AIDA ALK ALPP APOD BCR BRCA1 C3 C7 CAD CCHCR1 CCND1 CCS CD163 CD1A CD207 CD34 CD38 CD4 CD44 CD5 CD7
CEACAM5 CFP CFTR CISH CKAP4 CLDN2 CLDN3 CLDN4 CLDN5 COIL CXCR4 DCC DSG1 DSG3 EGF EGFR ERBB2 ERBB4 FAP FOXA1 GAL GAN GATA3 GP5 GPI
GSTP1 HRAS INPP4B INSL4 ITCH JUP KIN KIT KRT7 KY LAT LIPA LOX MAK MAL MARS1 MCC MCM2 MKI67 MLANA MMP13 MSN MUC1 MUC2 MUC4
MUC5AC MUC7 MVD NME1 NODAL NPS NUCLEOLIN PALM PCNA PGR PIK3CA PIP POLE POLK POMC POR PRX PTEN PTGS2 PTS REN S100A1 S100A4 SHBG SLN
SRI SRM STIL TFF1 TNFRSF11A TNFRSF11B TNFSF11 TOP2A TTPA UGT1A1

Gene set: Paget disease of the breast
